Gene list: R2BL(WBbt:0004040)
Species: Caenorhabditis elegans
Database: WormEnrichr library Anatomic Associations WormBase 2018
Set type: genes associated with an anatomical structure

Genes (30):
- arl-13 (ADP-ribosylation factor-like protein 13B)
- arl-6 (ADP-ribosylation factor-like protein 6)
- atp-2 (ATP synthase subunit beta, mitochondrial)
- bbs-1 (BBSome complex member BBS1)
- bbs-2 (BBSome complex member bbs-2)
- bbs-5 (BBSome complex member bbs-5)
- bbs-8 (Tetratricopeptide repeat protein 8)
- che-13 (Intraflagellar transport protein che-13)
- che-2 (WD_REPEATS_REGION domain-containing protein)
- cwp-5 (Coexpressed With Polycystins)
- eat-20 (Abnormal pharyngeal pumping eat-20)
- flp-6 (QQDSEVEREMM)
- gly-2 (Alpha-1,6-mannosylglycoprotein 6-beta-N-acetylglucosaminyltransferase)
- ida-1 (Receptor-type tyrosine-protein phosphatase-like ida-1)
- ins-2 (putative insulin-like peptide beta-type 2)
- klp-6 (Kinesin-like protein)
- ldb-1 (LIM domain-binding protein 1;LIM interaction domain-containing protein)
- lov-1 (Location of vulva defective 1)
- mab-20 (Semaphorin-2A)
- mab-3 (Protein male abnormal 3)
- mec-6 (Mechanosensory abnormality protein 6)
- nphp-1 (Nephrocystin-1-like protein)
- nphp-4 (uncharacterized protein)
- osm-12 (BBSome complex member bbs-7)
- osm-5 (Intraflagellar transport protein 88 homolog)
- osm-9 (Ion transport domain-containing protein)
- pkd-2 (Polycystin-2)
- sop-3 (Mediator complex subunit 1;Mediator of RNA polymerase II transcription subunit 1.1)
- stam-1 (Signal transducing adapter molecule 1)
- unc-130 (Forkhead box protein unc-130)
